Organism: Homo sapiens
Source: Enrichr library PFOCR Pathways 2023
Set type: genes read from a pathway figure of a published paper
Resource: https://pfocr.wikipathways.org/

Genes (9):
ATF2, IL16, JUN, LPA, MMP9, MTOR, SRC, STAT3, TERT

Gene list: PMC5753009 F3
Study: PMC5753009
